Gene set: formation of translation preinitiation complex (GO:0001731)
Species: Caenorhabditis elegans
Database: WormEnrichr library Coexpression Predicted GO Biological Process 2018
Set type: genes predicted for the term from their co-expression with genes already linked to it

Genes (162):
exo-3, timm-17B.1, rrp-8, coq-5, trpp-5, psme-3, pbs-6, taf-13, phb-2, lpd-6, tufm-2, mai-2, B0024.11, daf-41, hpr-9, rpt-4, C34C12.8, fib-1, act-2, gars-1, mtss-1, mrpl-13, tin-10, rpt-5, natb-1,
pbs-4, rpt-2, fars-1, ndub-3, F45G2.9, spcs-3, nud-1, sod-2, mrps-12, ndx-4, rpn-9, isy-1, ran-4, Y47D3A.21, emg-1, arl-5, B0250.5, pbs-1, spt-4, asb-1, snr-2, ZK1127.5, aos-1, pbs-5, eif-3.K,
snr-4, npp-18, etfa-1, vps-22, rnp-3, mrpl-41, tag-72, rpn-11, mrps-17, popl-5, mrpl-11, Y82E9BR.3, mrps-21, pas-1, ubh-3, htip-2, C11D2.4, vps-26, mrpl-23, immp-2, ndab-2, mter-4, mrps-2, abce-1, psmd-9,
exos-7, ubh-4, tmem-208, ndus-8, F53A3.7, let-754, ubc-16, Y116A8C.30, tsen-34, exos-4.1, F49C12.11, asg-1, nsun-1, rpn-10, mrpl-10, rpn-12, pas-4, C43E11.9, rpb-9, sucl-2, C31E10.5, ddl-3, rpb-4, map-2, bub-3,
ubc-9, phf-5, eif-3.B, lpd-8, ddl-1, dkc-1, mrps-6, fars-3, F56F11.4, R74.7, clk-1, F52C12.2, miro-1, eif-2beta, nduv-2, mrpl-39, pbs-3, cri-3, sars-2, eif-3.F, cox-15, crls-1, atp-5, pas-5, dnj-21,
djr-1.1, F45G2.8, ttx-7, mutd-1, rpn-8, rpn-5, dhod-1, ife-1, dcs-1, pfd-5, mrps-18B, mxl-1, mog-2, pas-7, tsen-2, pole-4, dpm-1, fndc-1, metl-1, mtm-9, pas-2, sir-2.4, idi-1, Y39B6A.34, pbs-2,
trx-4, rnp-4, rpt-1, mrpl-24, erfa-3, pbs-7, gtf-2H2C, ech-5, tomm-20, tin-13, ran-1, lap-1
